Lennox-Gastaut syndrome
Mus musculus, Rat Genome Database disease ontology annotations

A childhood electroclinical syndrome that is characterized by frequent seizures and intellectual disability that present in early childhood.

Identifier: DOID:0050561
Synonyms: childhood epileptic encephalopathy with diffuse slow spikes and waves; epileptic encephalopathy, Lennox-Gastaut type; Lennox-Gastaut syndromes; Lennox syndrome; macrocephaly and epileptic encephalopathy
Parent terms: is a childhood electroclinical syndrome
Evidence codes: IAGP association of genotype and phenotype; ISO sequence orthology

Genes annotated directly (12):
- Cacna1a (calcium channel, voltage-dependent, P/Q type, alpha 1A subunit): ISO from ClinVar PMID:28492532
- Ccnd2 (cyclin D2): ISO from ClinVar PMID:24705253
- Chd2 (chromodomain helicase DNA binding protein 2): ISO from ClinVar PMID:25741868
- Dgkd (diacylglycerol kinase, delta): IAGP from MouseDO
- Dnm1 (dynamin 1): ISO from ClinVar PMID:25741868
- Gabrb3 (GABRB3, gamma-aminobutyric acid type A receptor subunit beta 3): IAGP from MouseDO
- Gabrg2 (gamma-aminobutyric acid type A receptor, subunit gamma 2): ISO from ClinVar PMID:22539854
- Gatm (glycine amidinotransferase (L-arginine:glycine amidinotransferase)): ISO from ClinVar
- Hspa8 (heat shock protein family A (Hsp70) member 8): ISO from ClinVar PMID:25741868
- Rars2 (arginyl-tRNA synthetase 2, mitochondrial): ISO from ClinVar PMID:25741868
- Scn2a (sodium channel, voltage-gated, type II, alpha): ISO from ClinVar PMID:25741868
- Zeb2 (zinc finger E-box binding homeobox 2): ISO from ClinVar PMID:28492532
